Organism: Drosophila melanogaster
Source: Gene Ontology annotations
Aspect: biological process
Evidence codes: IEA electronic annotation; IGI genetic interaction; IMP mutant phenotype

Genes annotated directly (3):
- Nup62 (Nucleoporin 62kD): involved in, IGI with Nup154 PMID:26341556; IMP PMID:26341556
- Nup93-1 (Nucleoporin 93kD-1): involved in, IMP PMID:26341556
- Su(var)2-10 (Suppressor of variegation 2-10): involved in, IEA

GO term: chromosome attachment to the nuclear envelope
The process in which chromatin is anchored to the nuclear envelope.
Identifier: GO:0097240
Parent terms: is a cell cycle process; is a chromosome localization
